GO term: cellular response to L-arginine
Species: Macaca mulatta
Database: Gene Ontology annotations
Description: Any process that results in a change in state or activity of a cell (in terms of movement, secretion, enzyme production, gene expression, etc.) as a result of a L-arginine stimulus.
Identifier: GO:1903577
Parent terms: is a cellular response to amino acid stimulus; is a cellular response to nitrogen compound; is a cellular response to oxygen-containing compound; is a response to L-arginine
Aspect: biological process
Evidence codes: IBA biological aspect of ancestor; IEA electronic annotation

Genes annotated directly (2):
- CASTOR1 (cytosolic arginine sensor for mTORC1 subunit 1): involved in, IEA
- CASTOR2 (cytosolic arginine sensor for mTORC1 subunit 2): involved in, IEA; IBA
